Organism: Homo sapiens
Source: Enrichr library BioPlex 2017
Set type: proteins that physically interact with the named protein or belong to its complex
Resource: http://bioplex.hms.harvard.edu/

Genes (10):
SYNJ2BP PRKAR2A SPA17 PRKACA PRKACB PRKACG ARL5B PRKAR2B OCIAD1 EFCAB7

Gene set: AKAP14
